Gene list: phosphatidylinositol bisphosphate binding (GO:1902936)
Species: Caenorhabditis elegans
Database: WormEnrichr library GO Molecular Function 2018
Set type: genes annotated to a Gene Ontology molecular function

Genes (18):
atg-18 ced-12 cnt-1 cup-5 epg-6 exoc-7 gsnl-1 hipr-1 ipla-1 lst-4 mtm-1 par-2 sec-3 sinh-1 tag-138 unc-104 unc-31 Y18D10A.22
